GOCC_JUNCTIONAL_MEMBRANE_COMPLEX
Homo sapiens, MSigDB 2026.2.Hs, GO cellular component

junctional membrane complex

Exact source: GO:0030314

Members (9):
- BAG5 (BAG cochaperone 5)
- CASQ2 (calsequestrin 2)
- JPH1 (junctophilin 1)
- JPH2 (junctophilin 2)
- JPH3 (junctophilin 3)
- JPH4 (junctophilin 4)
- RYR1 (ryanodine receptor 1)
- RYR3 (ryanodine receptor 3)
- TRDN (triadin)
